Organism: Caenorhabditis elegans
Source: WormBase anatomy annotations

Genes expressed here (3):
- egl-18 (Putative transcription factor egl-18): WBPaper00004833
- elt-6 (Transcription factor elt-6): WBPaper00004833
- hcp-3 (Histone H3-like centromeric protein hcp-3): uncertain, WBPaper00005281

Genes expressed here: enriched, WBPaper00061340 (298):
C27A2.8, sdz-10, C48D1.1, cle-1, mks-1, fbxb-42, T01D3.3, F59G1.4, bbs-5, C37A5.11, wrm-1, fbxa-137, ccep-135, osm-6, nud-1, ZK792.4, klp-19, dhs-13, Y45G5AM.7, F48E3.6, daf-10, rol-6, W04A8.3, fbxb-66, E01A2.8,
ife-1, fmi-1, F44E5.4, F56H11.6, cav-1, E01G4.5, hil-2, ceh-31, Y17D7C.6, atic-1, unc-2, Y39G10AR.15, snr-3, F32E10.5, ham-1, dyf-3, cey-4, spe-44, hlh-14, skr-21, exp-2, F22E5.20, ifta-1, cec-8, ethe-1,
grd-1, taf-6.1, ptrn-1, C03C10.5, cyb-1, F47B10.9, sysm-1, nssp-88, fbxb-105, fbxb-43, kbp-2, Y27F2A.8, F45E4.6, ZK287.1, hil-7, M01A8.1, nlp-66, swsn-9, dyf-13, fbxb-37, W06F12.3, skr-19, cutl-29, Y50D7A.10, hmg-11,
cdh-12, E02C12.11, hlh-3, F58H1.5, Y64G10A.7, hmg-1.1, cdk-1, K04F10.2, nhr-183, rab-28, fmil-1, mks-2, T01B6.1, brd-1, ptrg-1, kola-3, ZK973.11, fbxc-53, syd-9, Y17G9B.11, Y17G9B.8, nssp-20, K03H6.5, Y50E8A.5, nape-2,
enee-1, dnj-25, dyf-5, hlb-1, ast-1, icp-1, fbxb-100, Y69H2.9, osm-1, ift-20, pac-1, T02G5.3, pmp-3, fkh-8, F58D2.5, nphp-4, ZK512.1, mec-6, dyf-11, mans-2, Y47H9C.8, nhr-59, sgo-1, coel-1, F48E3.9,
flwr-1, ckr-1, mis-12, K08B12.3, oma-1, fbxb-69, C04A11.2, ceh-48, che-2, T01B10.5, mksr-2, bbs-1, T02C1.2, dyf-7, cank-26, ceh-8, C27A7.5, del-2, K11G9.5, D1081.6, srf-5, R01H2.8, C03C10.2, dylt-2, rsa-2,
egl-1, cks-1, tmed-13, pif-1, xbx-4, tbx-2, che-10, C24H12.2, T05B11.7, che-13, ZK682.7, hmg-1.2, mab-20, tbca-1, hil-3, nphp-2, bbs-9, C44B11.1, ift-81, hpo-39, T26A8.3, met-1, E01G6.2, C43H6.6, tmem-231,
talp-3, nphp-1, M01D1.12, egl-43, htz-1, npr-29, F58D2.2, Y50C1A.2, rsa-1, fbxb-45, C23F12.4, F36H9.7, C23H4.6, mec-12, osm-12, ifta-2, unc-129, T27F7.12, rpn-11, jbts-14, ugt-50, lgc-47, nssp-35, ncam-1, rpi-2,
fbxb-107, osm-5, crb-1, C16C10.9, lin-17, iars-2, lelo-3, unc-39, daf-19, C26E1.1, tpxl-1, AH9.3, cnt-2, Y102A11A.9, spp-22, rgs-1, ccep-290, R07E5.17, Y75B8A.18, fbxb-111, unc-83, tbb-4, wdr-60, sep-1, xbx-1,
gnrr-6, ZK930.6, bbs-2, F36G3.3, top-2, cec-5, B0207.2, sox-2, zchc-1A, rab-10, tmem-17, alh-4, C37C3.17, agr-1, C46F11.6, ins-2, aat-3, C10A4.3, dro-1, W06D11.1, asp-4, mix-1, cfap-20, vab-3, tctn-1,
T09B4.5, bbs-4, madf-5, knl-2, skr-20, anoh-2, C54E10.6, tmem-107, C24H12.1, T24B8.3, F54E4.3, ZC21.10, T28B8.1, str-81, sax-7, F59B10.2, Y17D7B.10, mrp-6, dyf-1, lgc-20, Y17D7C.1, dyla-1, arl-6, F21D9.11, mks-6,
ZK783.7, ral-1, F57H12.5, his-24, magi-1, fbxb-88, H40L08.2, Y38H6A.5, emb-1, bmk-1, nop-1, sdz-9, magu-2, dyf-2, T22C1.1, cdh-3, F58D2.4, mks-3, egl-46, Y22D7AL.4, ilcr-1, frm-4, fbxb-44

Structure: ABalppppapa
embryonic cell
Identifier: WBbt:0006705
Parent terms: is a embryonic cell
